Organism: Homo sapiens
Source: Harmonizome dataset GAD Gene-Disease Associations
Set type: disease
Association: gene-disease associations curated from genetic association studies
Measurement: genetic association by data aggregation from genome-wide association and other genetic association studies

Genes (1):
CFTR

Set: bronchiectasis
A bronchial disease that is a chronic inflammatory condition of one or more bronchi or bronchioles marked by dilatation and loss of elasticity of the walls resulting from damage to the airway wall leading to the formation of small sacs on the bronchial wall and impairment of cilia mobility in the lung. Inflammation of the bronchial wall increases mucus secretion which serves as a breeding ground for bacteria. Bronchiectasis is caused by repeated respiratory infections, immune deficiency disorders, hereditary disorders (cystic fibrosis or primary ciliary dyskinesia), mechanical factors (inhaled object or a lung tumor) or inhaling toxic substances. (Human Disease Ontology, DOID_9563)
